prostate disease
Rattus norvegicus, Rat Genome Database disease ontology annotations

Pathological processes involving the PROSTATE or its component tissues.

Identifier: DOID:47
Synonyms: prostatic disease; prostatic diseases
Parent terms: is a male reproductive system disease
Child terms with annotated genes: prostatic hypertrophy (35); prostate calculus (1); prostatitis (12); Prostatic Neoplasms (1802)
Further genes annotated only to more specific terms: 1814
Evidence codes: ISO sequence orthology

Genes annotated directly (1):
- Oxt (oxytocin/neurophysin I prepropeptide): ISO from CTD PMID:17492653
